# negative regulation of mast cell activation involved in immune response (GO:0033007)

Organism: Homo sapiens
Source: miEAA, GO Annotations indirect mature

microRNAs (32):
- hsa-miR-93-3p
- hsa-miR-2276-5p
- hsa-miR-3692-5p
- hsa-miR-218-1-3p
- hsa-miR-5011-5p
- hsa-miR-6749-3p
- hsa-miR-26a-5p
- hsa-miR-1277-5p
- hsa-miR-4691-5p
- hsa-miR-582-3p
- hsa-miR-4326
- hsa-miR-17-5p
- hsa-miR-6507-5p
- hsa-miR-4469
- hsa-miR-4686
- hsa-miR-4635
- hsa-miR-5585-3p
- hsa-miR-33a-5p
- hsa-miR-26a-2-3p
- hsa-miR-148b-3p
- hsa-miR-190a-3p
- hsa-miR-6892-3p
- hsa-miR-507
- hsa-miR-6792-3p
- hsa-miR-6882-3p
- hsa-miR-6071
- hsa-miR-3680-3p
- hsa-miR-450b-5p
- hsa-miR-642a-5p
- hsa-miR-128-3p
- hsa-miR-33b-5p
- hsa-miR-557
